Gene set: PMC6932917 F10
Species: Homo sapiens
Database: Enrichr library PFOCR Pathways 2023
Study: PMC6932917
Set type: genes read from a pathway figure of a published paper
Resource: https://pfocr.wikipathways.org/

Genes (12):
ATM BRCA1 BRCA2 GIT2 MDC1 MRE11 PARP1 PRKDC RAD50 RAD51 RLN3 RXFP3
